# diabetic encephalopathy

Organism: Xenopus tropicalis
Source: Alliance of Genome Resources disease annotations
Evidence codes: IEA electronic annotation

A brain disease that is characterized by functional impairment of cognition, cerebral signal conduction, neurotransmission and synaptic plasticity, and underlying structural pathology associated with diabetes.

Associated genes (6):
- ngfr (nerve growth factor receptor): marker via orthology, IEA based on Ngfr (Rno)
- gsk3b (glycogen synthase kinase 3 beta): marker via orthology, IEA based on Gsk3b (Rno)
- pparg (peroxisome proliferator activated receptor gamma): marker via orthology, IEA based on Pparg (Rno)
- dusp1 (dual specificity phosphatase 1): marker via orthology, IEA based on Dusp1 (Rno)
- app (amyloid beta precursor protein): marker via orthology, IEA based on App (Rno)
- ide (insulin degrading enzyme): marker via orthology, IEA based on IDE (Hsa)

Identifier: DOID:0050850
Synonyms: diabetic encephalopathies
Parent terms: is a Diabetes Complications; is a brain disease
